# NONO K562

Organism: Homo sapiens
Source: ENCODE eCLIP, as collected in the RBP Gene Set Collection v1.0
Content: genes whose RNA carries reproducible eCLIP peaks of the protein in the named cell line

Bound RNAs (1475):
AKT2, SH2B3, MED25, MARCHF6, U2AF2, FTCD, BAG6, FOXK1, ASXL1, ST3GAL4, TLCD4, BRAF, KLF16, NASP, D2HGDH, MGAT3, KANSL1, VAPA, STAT5B, LRCH4, FDFT1, TRAF4, CORO7-PAM16, MRNIP, UBE2J2,
MNT, SLC25A37, ATP2A3, CUX1, ZNF611, THOP1, UBR3, TBX1, MGAT5, TAOK1, ARID1B, POM121C, EP400, UBE2I, TMEM91, TTLL3, HOXB6, USP6NL, TSKU, ZNRF3, STEAP1B, PTOV1, PITX1-AS1, NCOA5, ATAD3A,
BRD4, DGCR8, WASL, PSMB1, ZEB1, FAM110A, USP34, WDR59, USP48, ARVCF, SH2B1, ABCC1, GRK2, CRCP, PRRX2, WDR20, PUM2, GPSM1, CCT6A3P, MAU2, SCAMP4, HNRNPLL, ZNF292, TTC7B, PPARGC1B,
RNF168, SEPTIN11, FANCA, DRD4, MAT2A, GTF2IRD1, QPRT, IVNS1ABP, MNMIP1, PTBP3, P4HB, LCORL, PTMS, ZNF766, AKT1, FNDC3B, CIC, POLRMT, EIF4G3, PHF13, OGDH, HSP90AA1, CAMSAP1, MIR3677HG, NDUFA10,
NCOR2, SLC25A10, ZBTB4, EIPR1, TBL1X, COMT, SLX9, ZNF518B, IKBKG, AHSA2P, KIFC3, DLEU2, RGS20, RPS6KA3, TPST2, SNAP47, FAAP100, PTP4A3, TULP4, ARHGEF2, SMPD4P1, MLXIP, RPS10-NUDT3, SLC25A39, QSOX2,
KLF3-AS1, MBOAT2, HNRNPK, NUP153, GATD1, GAB3, SUN1, SPG7, EHBP1L1, MICA, TGFB1, NDUFA13, QSER1, YWHAE, NFYC, EHMT1, DIDO1, PPP2R3B, VGLL4, INAFM1, CERS2, EEIG1, ZNF551, DCUN1D2, IQSEC1,
RASA3, ATP6V0C, PFKP, TFRC, SCAP, NELFB, SPECC1, KIF15, EEF1A1, UGCG, ERF, FAM222B, DHRSX, EIF4G1, CBFA2T2, GABRG3, SF3A2, PCED1A, CHMP3, CBFA2T3, INPP4A, AGAP1, GABPB1-IT1, PCNT, GDI2,
BANP, PIGQ, ZDHHC8, PRKCA, RTL10, KPNB1-DT, MZF1-AS1, MARCHF3, MTHFD2, CRAMP1, TMPO, YES1, NFIA, DTYMK, LINC00311, CASTOR3P, AHDC1, LINC01029, PTPN2, DNAAF5, SESN2, ACTR3C, RAF1, THRAP3, NT5DC2,
ZFPM1, KCNH2, TSC2, GATD3, RBM14-RBM4, MACROD1, ATG4B, MBD3, GALNS, NR2C2, KDM4B, RBM20, ARL6IP4, DAP, NCAL1, MLLT1, ZNF587B, CEP170, TNRC18, NOTCH1, SH3GL1, MFSD12, ACAP3, INPP5B, ZDHHC14,
FAM193B, POR, ABCC4, MTFR1L, GRB10, ARK2N, BMP2K, MIDEAS, FBXW4P1, TFDP1, PNKP, BTG3, FBXO46, VKORC1L1, STMN1, AGPAT2, CTSZ, NSMF, ZFYVE21, ANP32A, SEPTIN5, CDCA4, PTGES3, SCML2, KISS1R,
FYTTD1, ADGRL1-AS1, SF1, BACH1, ANXA11, PRRC2B, PKMYT1, BLCAP, NPRL3, LDLR, CLUH, BRD2, NARF, SLC2A1, CLN6, RAP1B, HNRNPAB, FGF13, PCSK6, MAPK1, IDH3G, CLASP1, FBH1, DIPK1B, CLCC1,
CHD1-DT, ZBTB7B, BIVM-ERCC5, LRRC41, ILF3, TRAF2, RNF4, DENND4A, TALDO1, LRRC14, CHASERR, GABPB1, MEIS2, ADCY7, SLC19A1, THOC2, TREX2, R3HDM2, MIR4435-2HG, FBXO42, APLP2, PKD1P6, POM121, LARP1B, GPAA1,
ADNP, AACSP1, SCIRT, CANX, FBXL6, FADS3, LETM1, XPO1, CALML4, ZNRF1, IER2, FLOT2, TBL1XR1, FAM20B, NCLN, OSBPL5, TMEM120B, LMBR1, SQSTM1, LMNB1, ARL8B, DYNLT2B, MFSD2B, NACC1, RECQL5,
XYLT2, MARCHF7, SLC45A4, AHCTF1, ATP1A1, NACC2, MRPL12, CSDE1, MOB1B, PPP2R2D, RCC1L, RUNX1, ARID5A, MIER2, TXNRD2, MXD3, EIF4A1, EVL, GNB2, GABRE, XIAP, ASB16-AS1, CHD7, SDC3, TEX14,
ZNF652, GTSE1, RICTOR, CPNE7, RNF213, ADIPOR2, NAXD, LRP5L, SLC7A5, SAMD5, ESCO1, DAZAP1, KCTD15, CTNNA1, ABL1, TRIM11, GAB2, IGF2R, HOXB9, DUXAP9, WDR37, KLC1, RBM4, FBXL20, MARK4,
JAG2, BBC3, TRIM65, RREB1, PTPN18, SIN3A, ACTN4, PTMA, ZBTB2, PKNOX1, PFKFB3, THUMPD3-AS1, LARP4B, ENOSF1, DGCR2, GMPS, TRIM24, MAEA, CREBBP, GATA2, GATD1-DT, MIR4651, VEGFA, HGS, RAPGEF6,
WDR4, PKM, UNKL, CTNNB1, LAMA5, ZNF367, ABCA3, MAD1L1, GP6-AS1, EZH2, CEP192, MICAL2, ADGRL1, FHIP2B, SKP1, RAB11B, WASHC1, NUMBL, KLHL22, OAZ1, IMMP2L, PDIA5, ANKRD28, LINC00534, RTEL1-TNFRSF6B,
SHROOM1, MIR4713HG, UBE2L3, PTTG1IP, EXPH5, NPTN, KLF10, CHID1, SLC39A10, MIRLET7IHG, USP12, NHSL3, SYNCRIP, EIF5A, TBPL1, B3GALT1-AS1, ATP11A, ZNF644, POGZ, PIK3CB, GAK, SMAD6, TMEM42, FUS, MCRIP2,
BRI3BP, ZFTRAF1, GOLGA8A, GUK1, SIAH1, RER1, USP1, LRP5, GPR107, TGIF2-RAB5IF, WEE1, USP36, CSNK1D, TEX22, LIN54, CALM2, BNIP3, LPIN2, RBM33, HNRNPC, CDC37, SLFNL1-AS1, SLC6A6, NFIC, PCGF3-AS1,
CHFR, TYK2, TNK2, LRRC8D-DT, NFE2L2, RNASET2, UBAP2L, CCDC82, GALNT2, TRRAP, JARID2, PACSIN2, PLEKHF2, EIF4E, DDX39A, SPN, EIF4G2, IKBKB, PIP5K1C, DCUN1D4, TPTEP1, CPSF6, ANXA2R-OT1, ZNF562, TPCN2,
WDR5, NAA60, ATXN2L, CNOT6L, HOXB8, TOLLIP, PIDD1, GTF3C2, STARD3, ZEB2, ZNF398, PLD1, DVL1, TRIM33, GUSBP1, PDE4A, MIGA2, ERICH1, JPT1, ECPAS, CRTC1, CR1L, XXYLT1, AZIN1, NFATC3,
PTGR3, ERI3, CDC34, RALY, PDCD6, VAPB, HNRNPA3, MIMS1, ADAMTS14, PKP4, POLA1, DM1-AS, AHNAK, RBM38, TBC1D14, DCAF5, TAL1, ICAM5, TOR4A, SIRT3, BAZ1A, PPP6R3, ESYT2, FOXN2, FSCN1,
E4F1, TCF20, MORC3, CHPF2, HOXB7, MIR612, TMEM74B, KDM5B, ATXN2, EDEM1, UBR5, CUL1, NADK, PAK4, GPHN, BRD1, TPM3, CBX4, HAUS7, SEMA7A, EPN1, ZBED1, JRK, PI4KAP1, AP3D1,
RBBP6, SH3GL3, GSPT1, MAFK, ARRDC2, NOL4L, DNAJC5, CSNK1G1, ZMYND8, HERC4, SSU72, PTPRS, ACSF3, FAM193A, RELT, SNRNP70, BRD3, UIMC1, SS18L1, PLXNB2, FAM53C, USP3, SMARCA4, NAA25, FAR2P4,
SLC35E1, NRF1, PPARD, TASOR2, CTBP1, CCDC12, ELF2, SCRIB, LRIG2, ADARB1, SIK3, VIM-AS1, MAPK1IP1L, ZNF767P, TRAPPC10, TBCD, NDUFS7, PPFIA1, NEDD4L, MCU, ANKRD11, BID, MVD, CCDC57, MIR1908,
ACSL3, SLC9D1, ELAVL1, AP2A2, TPM4, GATAD2B, NDUFAF6, RASA2, ZCCHC14, SYNJ2, PRR5, RNF24, TMEM50B, TPD52L2, VCL, DDAH2, TBC1D22A, CYRIB, GNAQ, GAN, ELOVL6, KSR1, FAM117A, TMOD1, C22orf39,
SBNO1, CYTH1, POLR2E, BCR, HNRNPU, SOCS2, ZNF148, PPIA, ABO, AGPAT3, ACVR2B, TACC3, LINC01169, LONRF1, ZDHHC7, TGFBR1, CCNL2, PRR5-ARHGAP8, GATAD2A, CLPTM1L, IFNGR1, POLR3E, PLEC, RSF1, DCAF6,
PTP4A1, EIF4EBP2, PPP1CC, ADAT3, GNPTG, SLC35E2B, KLHDC4, ST20, ANKMY1, CPEB1, UBE2R2, NCOA2, WIZ, MATR3, INCENP, MIR497HG, ZMYND19, FAAP20, TRAPPC6A, AFDN-DT, NEK7, SRRM2, SNX9, NFATC1, EMC3-AS1,
MTCL1, FAM229A, MAPK9, DOCK9, RTEL1, LAPTM4B, UBE2G1, UBP1, AJM1, KBTBD2, ZNF564, ZFYVE28, AMD1, WDR6, USP22, CHD9, CHLSN, SNX8, MIR4523, FAM120A, CAPZB, NDUFS6, BCORL1, RCC1, ST7,
SEPTIN2, PSAP, IL40, STRN3, RHEB, BSG, STAT5A, EXOC3L4, AKAP1, RIPOR3, NSMCE2, RNF103-CHMP3, NPM1, MAP4K4, TRAPPC9, AGRN, PPP1CB, FKBP5, DLG5, RAB11FIP1, MBNL1, ARHGEF7, ANAPC2, TMEM201, NAPG,
TBC1D20, ESRRB, FOXK2, CABIN1, DYRK1A, CHD1, CTPS1, CTIF, FAM53B, FOSL1, MED26, DNAJC7, UCK2, MED13L, SMAD2, CAPN15, ST8SIA6, PDXDC1, HK1, ZNF580, CARHSP1, ADAR, FAM89A, HOXB3, ARF1,
ZMYND11, SAP25, CYBA, SINHCAF, ZNF587, TET3, PISD, MGRN1, PANK4, AGO1, ZFAND3, MED15, CLK3, MROH1, TRIB3, TAF4, NUDT3, ZNF7, SIRT2, YJEFN3, ZNF775, PIEZO1, GPBP1L1, APBA2, ANP32B,
HMGN2, SLC20A2, ST3GAL2, TFR2, HP1BP3, CCNG2, TCF25, DDX3X, REV1, LZTS2, BSCL2, INPPL1, INTS11, SREBF1, GOLGA3, AFDN, PTCD1, TMEM18, CNOT3, MYH9, PLXNA1, RRAS2, TRA2A, ZNF581, LBR,
ZMIZ1, TMEM181, MBOAT7, KMT2D, SYNGR2, DHRS3, PDPK1, SUZ12P1, KDELR2, CTSB, CENPX, FASN, KIAA0232, BICRA, FNIP1, SFMBT2, HIC2, SH3GLB2, LINC02323, ZC3H3, SGTA, DAGLB, REPIN1, CD46P1, SLC38A10,
ANKRD10, SREBF2, LRRC8D, TRAP1, YTHDF1, SET, TMEM259, PVT1, ROR2, RAB4B-EGLN2, IGHMBP2, CDC42EP1, ARPC4-TTLL3, SATB2, DRC8, INPP5A, TANGO2, PTK2, WDR1, HUWE1, CLCN7, SBNO2, COMMD3-BMI1, CCDC106, GPR137,
SIRT7, SACK1H, CNKSR3, PKP3, TSPAN4, DNAJC6, SLC4A2, RIPK1, AGPAT4, ZNF623, CORO1C, GSE1, CTC1, TMC6, FURIN, UBC, VPS13A, FASTK, PDE7A, TPCN1, ATXN7L3-AS1, IGF2BP3, HIRA, STAU2, UVSSA,
CYBRD1, CROCCP2, LINC01597, PINX1, ARHGAP35, ACTB, ASPSCR1, ELF4, ARFRP1, PPP1R37, SSBP4, PTPRJ, MRPS6, HNRNPF, NIPA1, LRP8, PAM16, TGIF2, SNAI3-AS1, KAZN, KCNJ14, DHX9, PHF2, PUF60, E2F3,
RANBP1, XRCC3, SLC27A5, UBAC1, HNRNPUL1, BICRAL, JADE1, MSI2, SIK2, RANGAP1, LINC00106, PGAM5, SCAF8, GATA2-AS1, GNB1, QKI, STAG2, BOP1, ARAP1, HOXC6, MIR17HG, TIMM13, RAB11FIP3, RBM19, ATAD3B,
DGKZ, HBE1, GRK6, ARFGEF2, B2M, IGF2BP1, TRIM8, LDLRAP1, HSPG2, ZBTB7A, KMT2E, PAX8-AS1, LMNB2, IKZF1, IL4I1, SCARB1, EPB41, UBE2K, DNM2, PCMT1, ACOT7, FADS1, CTTN, ATP2B1, MACF1,
HNRNPDL, G3BP2, NCOA1, RHOF, KCNAB2, SEPTIN9, CSNK1G2, STK25, YWHAZ, KCNIP2, PHRF1, JUP, GNAS, STARD7, HMGB2, CKAP5, NR6A1, FGFR3, PRKCB, ST7-OT4, PEAK1, MED15P9, HPCAL1, SEMA4C, RNF166,
AGAP1-IT1, MICAL3, DDX5, SRCAP, SH3YL1, ZNF598, DCAKD, PTPN12, RPL22, ST20-MTHFS, NSD2, CRK, N4BP3, LRBA, ST6GAL1, LINC02609, MIR3667HG, ATP5MF-PTCD1, ZNF276, RPS19, ABHD17A, KMT5A, SLC5A3, RNF126, EXOC4,
AKT1S1, CD81, GNB1L, ELL, PPP2R5C, COL18A1, PIP4K2A, TRADD, HNRNPH1, PTDSS2, KCTD5, RAB7A, RCOR1, KLF3, GRAMD4, BMPR1A, RASSF1, CTBP2, ESRRA, PARVB, CAPRIN1, HDGF, SGMS1, NPLOC4, SURF4,
SRSF4, EFHC1, MTCL2, SELENOO, FBXO11, GP1BB, MAPK8IP3, KLHL24, BAHCC1, KMT2E-AS1, WDR27, PFKL, SMARCA2, PTBP1, SSBP2, TFAP4, NETO2, TNIK, ZBED4, TUSC3, ZYX, UBE3C, KIF2A, ZBTB17, BRD9,
MAPKAPK2, PCGF3, RTN4, ACAP2, MICALL2, OR51B5, GYPC, FRYL, TEX2, RABGAP1L, LRCH1, NUP210, PPP6R2, VPS37C, AMDHD2, ZNF236-DT, EPIC1, METAP1, RNF44, SMPD4, RCC2, PRMT1, PAQR8, FAM182B, GNAS-AS1,
CDK17, FADS2, EEF1D, FAM78A, CDYL, VAC14, ATN1, INPP5E, SPIN1, TRIM52-AS1, PDXK, RAPGEF1, ARID1A, LSS, GET4, NECAB3, C1orf159, PPIL2, AVL9, LYN, HNRNPH3, EPS15L1, SUMO2, DEAF1, EXD3,
HNRNPUL2-BSCL2, CHTF18, EZR, HSF1, LMAN2, PRDM10, GNA11, NDUFA11, PDCD6-AHRR, S100PBP, ZNF618, PRMT2, UBE3A, IP6K1, STRN4, KDM2B, SMAP2, RAI1, C1QTNF12, TUBA1B, TMEM250, TM4SF19-DYNLT2B, RNF157, SMAD3, SPRED2,
PKD1, BCL2L11, PDE8A, HIVEP1, ANK1, DBNL, MGAT4B, FAM178B, GRAMD1A, FKBP4, ITGB1, USP7, TTC3, BAIAP2, ZKSCAN2-DT, MED16, FLNB, HDLBP, STAU1, ZNF700, DGAT1, CERS6, GAPDH, RNF2, KMT2C,
TGIF1, CDK19, SLC6A8, JPT2, CFL1, UBE2O, TRAF7, UBALD1, BRF1, HERC1, SENP3-EIF4A1, CARM1, RABL6, RPL8, BCL9L, NT5C3A, RNF32-DT, SLC71A1, OPLAH, SMG1P2, GRSF1, RALGDS, TECR, RBM14, MAPK6,
HDAC4, ATL2, SLC7A1, RANBP3, GTF3C5, NAB1, STAT3, ZNF316, ZNF217, ZNF638, ARHGEF18, EME2, MAPRE3, ZFP41, RNH1, ZNF706, PPP1R12C, OSBPL3, FGD5-AS1, SND1, BIVM, PTPN1, SPPL2B, NUBP2, CMSS1,
HOXC9, PKD1P6-NPIPP1, TLCD4-RWDD3, ARID3A, TMEM129, GUSBP18, KCNQ1OT1, CAVIN2-AS1, ARL6IP6, PCSK9, TENT4A, ANXA2R, BMI1, CDC45, TCF3, NPHP4, UPF1, KHSRP, FZR1, DKC1, ISYNA1, SAMD4A, SMPD4BP, C19orf25, MKNK2,
NAP1L1, RANBP10, IPO7, EGLN2, GLUL, CNN2, AKNAD1, HOOK3, GALNT10, LARP1, AP5Z1, UCKL1, GIPR, USF2, RPS15, RUFY1, CHST11, KPNA4, NUCKS1, LUC7L, NAP1L4, HBP1, PKN3, SLC38A1, MAP2K7,
ZNF254, EPC1, TP53BP2, MTA1, ZZZ3, SFSWAP, SMYD3, CARS1, OR51A10P, CCAR1, DYNC2I1, AKAP8, TPRN, SCAF11, MAPK8, ZBTB1, RPTOR, MIR638, YY1, FBXL4, UBE2N, PARD3, APRT, BCOR, CCNY,
ATF7IP2, CDK6, HDAC7, PAK2, EDF1, ZNF787, FBXL18, SUMO3, BCL6, SERPINB6, ZXDC, TEAD3, PANK2, DOT1L, SAFB2, MEF2C-AS1, CDC42, MLLT10, CLOCK, CYTOR, AGAP3, RAB40C, G3BP1, NIBAN2, YY1AP1,
RRP1, PABPC1, TMEM276-ZFTRAF1, PNPLA2, C12orf57, FBXW9, XNDC1N-ZNF705EP-ALG1L9P, TPTEP2-CSNK1E, MTMR3, LINC01089, SRSF7, TRABD, NUFIP2, NRIP1, AFG3L1P, PHTF2, TLK1, ABHD12, AKAP17A, NEAT1, MIRLET7BHG, CYBC1, CMIP, TOP2B, SMG1P3,
ELOVL5, EGFL7, SCART1, ASMER1, GLI4, ZNF236, DNAJB6, GALNT7, HIPK2, QTGAL, TNFRSF1B, ARFGAP1, ZFR, NME4, CXXC5, CTDSP1, R3HDM4, YWHAH, CHMP6, SLC25A25, MC1R, MIR29B2CHG, CCDC200, LTBP4, NDUFV3,
MMP17, ITPKA, STK24, DPH7, NUP62, SKI, CTCF-DT, RXRA, ANKLE2, MKRN1, MECP2, MUC20-OT1, TRAF3, RYBP, PGS1, LINC01667, LPAR2, REXO1, AXIN1, ERCC2, CTDP1, CORO7, RNF207-AS1, RPS9, ULK1,
CELF1, C1GALT1, TMEM161A, AGO2, MAFG, STK11, NFIX, KCTD20, LRPAP1, SNX25, AFF1, WDR45B, EXOC7, HBG2, ASH1L, FRS2, SPART, PHPT1, DENND1A, CENPF, NAMPT, RRM2, SDF4, MFAP3, PAIP2,
RBM17, BIRC6, REV3L, ADK, MTG1, RABGEF1, XPR1, SPEN, SSBP3, TSNARE1, MTHFD1L, XNDC1N, GAS6, TMEM276, PSMG4, ZSWIM6, DDX17, SYNGAP1, FBRSL1, KIAA1958, RARA, YPEL5, TELO2, VASP, PROSER2-AS1,
BCAP31, NCK1, NR2F6, TSPAN14, TNPO2, RERE, HCFC1, DESI2, ARRDC1, CEP170B, ORAI3, POU2F1, BTBD2, RAB35, CEP72, NELFA, LONP1, ACVR1, OGFR, SAR1A, SRPK2, ARRB1, ATP5MF, PLEKHB2, GLG1
